Organism: Homo sapiens
Source: ChEA3 tissue library, cervix
Content: genes co-expressed with the factor in samples of this tissue

Co-expressed genes (300):
ZSWIM5, COL4A3, RP13-685P2.7, CTC-295J13.3, CTC-493P15.2, SPINK13, TRIM74, TBX20, ST8SIA3, ZSWIM5P1, ZNF29P, CTD-2138O14.1, BP-2171C21.5, RHBDL3, RP11-17P16.2, HNRNPH1P1, PDE1C, PLAGL1, LRP11, ZCCHC2, MTCYBP14, AMMECR1LP1, AC079741.2, GATA1, RP11-927P21.12,
KRT17P7, PODXL, CCT7P1, AVPR2, TOMM20, RP11-731C17.1, SOCS5P4, ANO7, IGFL1P1, RP4-730K3.3, RP11-527L4.9, RP11-797H7.1, GGT8P, FADS2, DHX33, CAMK1D, OCLM, GTF2IP9, ATP5MC1P6, GABRQ, RP11-831F12.3, SERBP1P4, DDI2, RP11-692M12.5, SMARCC1,
MYOCD, MED1, RP11-504G3.4, RP11-20I20.1, PDE2A, SNX18P7, PDX1, PIGCP1, ARR3, PITX2, HSFX2, AC013410.2, FADS1, RP11-255A11.4, CLN6, RAP1AP, RP11-214K3.5, WFDC12, OR7E117P, DUX4, SRP68P3, KCNIP3, ABCC3, RP11-382D8.3, DADB-127H9.10,
PRPS1P2, COX6B1P5, PEG10, RP5-1073F15.1, NUMBL, SRRM2, RPEL1, IGKV1OR2-108, IGSF10, GGT4P, AC005488.11, C1orf146, SLCO2A1, DRP2, IKZF4, CHIAP2, NUTM2HP, MTATP6P24, RP11-427P5.3, AC010132.11, WNK1, TSSK3, AC016909.2, RP11-927P21.6, MIPEPP1,
COX6CP10, RP11-478C1.8, MTND4LP9, RP11-460B17.1, RP4-612C19.2, NBPF2P, GTF3AP1, MARK2P9, AL121578.7, RLIMP2, KRT86, RAC1P7, AC006987.4, RP11-667M19.5, AIG1P1, ZSCAN5DP, RP11-109M19.4, H3P26, RP11-240B13.2, S100A3, SELENOV, TBC1D3P5, HOXB9, RP11-368P15.2, ATP5MFP6,
RP11-438J1.1, RP3-407E4.3, RP11-692E14.1, RP4-581O6.1, FABP5P15, RANP9, GABRB2, RP11-302M6.4, AC013286.1, ANP32CP, RP4-816N1.8, RP3-406A7.5, MYL6P2, AC131056.6, ZBTB12, RP11-356O22.4, SCML2P1, ATP6V0CP2, AC013410.1, PHF5AP1, RP11-624D20.1, MYBPH, PHB1P2, ARK2C, AADACL3,
COX5BP2, EIF4HP1, BX072566.1, SNRPGP3, RP3-348I23.3, DMRTC1, MTCO3P2, RP11-95J11.1, UCP3, COX7A2P1, BANF1P1, AC024162.2, AC005351.1, COLEC10, ALG3P1, ANGPTL8, RP11-57B24.2, RP11-81B10.2, RPS2P41, ZNF664, BOLA2P2, DMRTC1B, RP11-46A10.6, CYCSP11, CTD-2228K2.2,
RP11-764I5.1, KRT8P4, RP11-9M16.3, CTD-2339M3.1, RP11-204M4.1, DPRXP3, TPM3P1, SH3GL1P1, POTED, COL4A4, RP13-279N23.2, LDHAL6FP, MACIR, RCVRN, POGZ, RP3-425C14.6, SPDYE21, CHCHD4P3, MRPL35P1, CTC-830E23.1, RP11-95I19.2, MROH5, B4GALNT1, SLC35F3, RP4-592A1.2,
RP11-378J18.10, FSTL4, AC083862.6, IQCE, H1-1, RP11-62J1.3, RP11-572M11.2, TMEM72, OCM, RP11-548K12.12, RPS15AP10, RP11-726G23.12, GAREM1, TRAJ30, RP11-443P15.2, AC007312.3, DNAI2, RP11-241J12.1, ANKRD34A, RPRD2, AC023271.1, COX7CP1, MRAP2, MINDY4, MAP2K4P1,
ATP1B1P1, RP4-758J24.4, SEPTIN7P1, RP11-457I16.4, CBLN3, OR7E155P, SH3BP5, UBE2CP1, HDAC1P2, SLC38A5, RPS3P2, RP11-101O6.2, TBCAP2, CTA-313A17.2, TEX38, AC114812.9, SPDYE20P, SLCO1B1, SLAIN1, RP11-309L24.6, RP11-410C4.2, RP11-629O1.3, COQ10BP2, YPEL5P2, RP11-553D4.2,
RP11-730B22.1, OR52J1P, RP11-268I9.1, MFSD1P1, AURKC, SSTR1, EYA4, OR5BH1P, MARK3P3, RP11-328C8.2, CLDN6, PBX2, MORF4L1P1, AP000351.4, CBX3P5, VSIG8, RP11-167P22.4, RPL12P44, HS6ST3, NLRP6, LL0XNC01-131B10.2, RPS20P33, RP11-8L18.2, PHC1P1, H2AZP4,
RP11-589M4.4, RP11-546B8.3, INSRR, RP11-325E14.5, NUTM1, TTC23L, TMTC2, AC005033.6, HNRNPUL2-BSCL2, FOSL1P1, RP3-343K2.4, TCF20, RP11-63A23.2, CELSR3, IGF2BP3, RP11-248E9.4, RP3-497J21.1, FCF1P7, METTL27, WASH4P, TNPO1, RP11-390G14.1, RCC2P6, CYP2D6, NOP9

Transcription factor: ONECUT2 (one cut homeobox 2)
